postsynaptic endocytic zone membrane
Homo sapiens, SynGO expert annotations, shown on human orthologs

Identifier: GO:0098844
Parent terms: under postsynaptic endocytic zone

Genes annotated directly (2):
- DNM3 (dynamin 3): (Intact tissue, Cultured neurons, Over-expression, Antibody, Electron Microscopy, Confocal) PMID 17880892
- RAB5A (RAB5A, member RAS oncogene family): (Intact tissue, Cultured neurons, Over-expression, Antibody, Electron Microscopy, Confocal) PMID 15629704
